OTX1 (orthodenticle homeobox 1)
Homo sapiens, ChEA3 tissue library, adipose

Content: genes co-expressed with the factor in samples of this tissue

Co-expressed genes (300):
SPATA31A1, ZAN, KNCN, CHRNA4, SCRT2, PAX2, AC079355.1, OPN1MW, EPHA8, FOXN1, GOLGA6L2, LLNLR-304A6.2, COL2A1, KCNC1, RP3-407E4.3, GNG13, SCRT1, SPMAP2, ACTL9, CGB7, KLK15, RP11-104H15.12, KCNH4, GPR179, RP11-794P6.2,
GRM4, CACNA1B, RP11-98J23.1, SOHLH1, MUC2, GOLGA8G, APOC2, EPS8L3, SLC34A1, POM121L6P, PLA2G2F, PRR36, FOXI2, GSX1, AC114783.1, MUC6, PNMA5, CAPN13, SSX2, FOXP3, CREB3L3, SLC22A8, CPNE6, RSPO4, MUC4,
PGLYRP2, FOXB1, REXO1L6P, KLK4, DDX11L16, ACTL6B, RP11-989E6.11, KRTAP10-10, CCDC33, CT476828.21, CT476828.5, SYT3, KCNJ9, HTR3C, FAM90A27P, JPH4, KCNT1, INHBC, PAX4, PSMB11, HCN4, USP17L24, USP17L25, USP17L26, PLK5,
ODF4, FAM131C, RTP5, TMEM179, ASCL1, GFY, C10orf71, DNM1P31, SPATA31B1P, LHFPL4, U82671.8, ZDHHC22, GGT3P, ST8SIA2, MUC12, SPATA31A5, TULP1, IGFN1, HTR6, AC069513.1, PALM3, OTOG, RP11-823P9.3, CARMIL3, RP11-1023L17.2,
DNM1P34, MFRP, PRSS27, PNCK, CARMIL2, HOXB1, SLC6A11, ABC13-47488600E17.1, FKBP4P7, SLC23A1, SLC47A2, U82695.5, NPBWR2, MUC5B, KIR2DL5A, RP11-342M3.2, EMX1, AC105339.1, ALG3P1, CACNG8, IGLON5, LL0XNC01-16G2.1, IL13, SPATA31E3P, KRT3,
ODAD1, GOLGA6D, RP11-24M17.5, AC026369.1, RP11-404K5.2, ATP6V0CP1, GRM2, KRTAP10-11, MTND5P31, USP17L11, NXF5, RP1L1, IGDCC3, VRTN, PROKR2, TEX13B, FGD5P1, ODAD3, GRID2IP, FBN3, SLC12A3, TMEM235, CTC-281F24.5, DKKL1, GARIN5B,
B3GNT6, SACK1C, MUC17, ASIC4, SLC6A3, MUC3A, ONECUT1, KRT16P1, USP17L23, SIAH3, CACNA1F, TP53TG3E, RASGEF1A, ACTL11P, TBX6, NCAN, DNAJB8, USP17L14P, KRTAP10-8, C3P1, SLC6A10P, OR10H5, TMPRSS6, SLC6A7, SCGB2B2,
FGF22, AC009299.4, COX6B2, CYP2F1, CFAP99, GPR148, RP11-75A9.1, NXF2B, SPATC1, POM121L3P, RP11-483E23.2, KRTAP10-3, CBX1P5, DAO, KRT42P, SULT2B1, TTLL8, FEV, GOLGA6L6, TUBB4A, DPYSL5, MAGEA4, KLK2, AC008132.13, KLHL35,
OR5BD1P, MAPK4, FAM27D1, CELF3, OR10P1, CTC-459F4.7, SLC29A4P2, RP11-395L14.13, DLX4, SDK2, TMEM91, PRRT1, KEL, LMX1B, GOLGA6L17P, CROCC2, KLK14, WFIKKN1, ACTL8, REXO1L1P, AQP6, DISP3, CYP2A13, C19orf84, ACTL7B,
RP11-814E24.1, RP11-797H7.1, WDR38, CYP2A7P1, BEGAIN, CASP14, CELSR3, TARM1, CCDC27, B3GALT5, C16orf96, AC092933.4, GNAT1, GAB4, SRRM1P3, GOLGA6L1, STRC, RP11-12A20.7, PPP2R2C, TP53TG3HP, RP11-382D8.5, KCNH3, SALL1P1, NTRK1, PRR30,
MPIG6B, TBC1D27P, RTBDN, SPACA6, MAB21L4, CATSPERG, HAP1, HTR1A, CHD5, CYP11B1, FAM169BP, CALB1, PRSS45P, MAGIX, RP11-21G15.1, STYXL2, GABRP, KCNN1, GOLGA6L3P, GPR55, PROM2, TP53AIP1, LRTM2, MSLNL, ITIH6,
ONECUT3, NUTM2HP, PADI1, RP11-93M12.1, PLCH2, B4GALNT1, NR5A1, PAQR6, HRH3, MUCL3, RP11-702C7.2, HOXB13, MTCO2P23, MROH7, FAM221B, NAT16, PSORS1C1, CRX, SDR42E2, SMTNL1, SAXO5, MAGEC3, KLK3, ATP1A3, AVPR1B
